GO term: carbohydrate transmembrane transporter activity
Species: Rattus norvegicus
Database: Gene Ontology annotations
Description: Enables the transfer of carbohydrate from one side of a membrane to the other.
Identifier: GO:0015144
Parent terms: is a transmembrane transporter activity
Child terms with annotated genes: carbohydrate:monoatomic cation symporter activity (15); oligosaccharide transmembrane transporter activity (4); glycerol transmembrane transporter activity (7); sugar transmembrane transporter activity (23)
Aspect: molecular function
Evidence codes: IDA direct assay; IEA electronic annotation

Genes annotated directly (2):
- Abcb11 (ATP binding cassette subfamily B member 11): enables, IDA PMID:15901796
- Tmem144 (transmembrane protein 144): enables, IEA

Further genes annotated to more specific terms (32):
Aqp1, Aqp10, Aqp11, Aqp2, Aqp3, Aqp7, Aqp9, Naglt1, Slc23a1, Slc23a2, Slc2a1, Slc2a10, Slc2a2, Slc2a3, Slc2a4, Slc2a5, Slc2a7, Slc2a8, Slc2a9, Slc45a1, Slc45a2, Slc45a3, Slc45a4, Slc50a1, Slc5a1,
Slc5a10, Slc5a11, Slc5a2, Slc5a3, Slc5a4, Slc5a4b, Slc5a9
